Organism: Caenorhabditis elegans
Source: WormBase phenotype annotations

Genes whose perturbation gives this phenotype (31):
- rab-35 (Ras-related protein Rab-35): (allele) WBPaper00031614
- puf-5 (Pumilio domain-containing protein 5): (RNAi) WBPaper00029045
- rme-1 (Dynamin-type G domain-containing protein): (RNAi) WBPaper00046406
- Y67D8C.25: (allele) WBPaper00004883
- vha-13 (V-type proton ATPase catalytic subunit A): (RNAi) WBPaper00027697
- rme-4 (UDENN domain-containing protein): (allele) WBPaper00031614
- gex-2 (Cytoplasmic FMR1-interacting protein homolog): (RNAi) WBPaper00035252
- amph-1 (Amphiphysin): (allele) WBPaper00035466
- cdc-42 (Cell division control protein 42 homolog): (RNAi) WBPaper00035252
- rme-2 (EGF-like domain-containing protein): (allele) WBPaper00003831
- mca-3 (Calcium-transporting ATPase): (allele) WBPaper00004883
- Y67D8C.26: (allele) WBPaper00004883
- mtm-6 (Phosphatidylinositol-3,5-bisphosphate 3-phosphatase MTMR6;phosphatidylinositol-3,5-bisphosphate 3-phosphatase): (allele) WBPaper00004883
- vha-4 (V-type proton ATPase 21 kDa proteolipid subunit c''): (RNAi) WBPaper00027697
- cup-3: (allele) WBPaper00004883
- vha-8 (V-type proton ATPase subunit E): (RNAi) WBPaper00027697
- chc-1 (putative clathrin heavy chain 1): (RNAi) WBPaper00032503; (RNAi) WBPaper00035252; (RNAi) WBPaper00043929
- Y67D8C.24: (allele) WBPaper00004883
- gex-3 (Membrane-associated protein gex-3): (RNAi) WBPaper00035252
- abi-1 (SH3 domain-containing protein): (RNAi) WBPaper00035252
- nrf-5 (Nose resistant to fluoxetine protein 5): (allele) WBPaper00041220
- vha-1 (V-type proton ATPase 16 kDa proteolipid subunit c 1): (RNAi) WBPaper00027697
- puf-7 (Pumilio domain-containing protein 7): (RNAi) WBPaper00029045
- dyn-1 (Dynamin): (allele) WBPaper00003831
- apa-2 (AP-2 complex subunit alpha): (allele) WBPaper00042286
- rab-5 (small monomeric GTPase): (allele) WBPaper00062455
- cup-1: (allele) WBPaper00004883
- puf-6 (Pumilio domain-containing protein 6): (RNAi) WBPaper00029045
- cdt-2 (WD_REPEATS_REGION domain-containing protein): (RNAi) WBPaper00037735
- wve-1 (WH2 domain-containing protein;Wiskott-Aldrich syndrome protein family member): (RNAi) WBPaper00035252
- C02C6.16: (allele) WBPaper00003831

Phenotype: uptake of yolk defective
Yolk is not taken up by oocytes in the same manner or to the same degree as observed for control animals. This often leads to an accumulation of yolk in the pseudocoelom.
Identifier: WBPhenotype:0001762
Parent terms: is a endocytic transport defect; is a oocyte physiology variant
